histone H3K36me2/H3K36me3 demethylase activity
Mus musculus, Gene Ontology annotations

Catalysis of the removal of a methyl group from a tri- or a dimethyl-lysine residue at position 36 of the histone H3 protein. This is a dioxygenase reaction that is dependent on Fe(II) and 2-oxoglutarate.

Identifier: GO:0140681
Synonyms: histone H3-tri/dimethyl-lysine-36 demethylase activity
Parent terms: is a histone H3K36 demethylase activity
Aspect: molecular function
Evidence codes: IEA electronic annotation; ISO sequence orthology

Genes annotated directly (1):
- Kdm4a (lysine (K)-specific demethylase 4A): enables, IEA; ISO
